PD232277
Homo sapiens, Probes & Drugs

Targets (5):
- KMT2A (lysine methyltransferase 2A): biochemical pActivity 4.95
- ALDH1A1 (aldehyde dehydrogenase 1 family member A1): biochemical pActivity 6.65
- MAPK1 (mitogen-activated protein kinase 1): biochemical pActivity 4.7
- MEN1 (menin 1): biochemical pActivity 4.95
- MAPT (microtubule associated protein tau): biochemical pActivity 5.05
